amino acid import
Mus musculus, Gene Ontology annotations

The directed movement of amino acids into a cell or organelle.

Identifier: GO:0043090
Synonyms: amino acid uptake
Parent terms: is a amino acid transport
Aspect: biological process
Evidence codes: IEA electronic annotation; ISO sequence orthology; ISS sequence or structural similarity

Genes annotated directly (2):
- Slc38a1 (solute carrier family 38, member 1): involved in, ISS; ISO; IEA
- Slc38a2 (solute carrier family 38, member 2): involved in, ISS; ISO; IEA
